microRNA set: protein kinase 5 complex (GO:0016533)
Species: Homo sapiens
Database: miEAA, GO Annotations indirect mature

microRNAs (27):
- hsa-miR-106b-5p
- hsa-miR-1207-5p
- hsa-miR-133a-3p
- hsa-miR-133b
- hsa-miR-155-5p
- hsa-miR-186-5p
- hsa-miR-196b-5p
- hsa-miR-25-3p
- hsa-miR-26b-5p
- hsa-miR-32-5p
- hsa-miR-363-3p
- hsa-miR-367-3p
- hsa-miR-4325
- hsa-miR-548aa
- hsa-miR-548ac
- hsa-miR-548ap-3p
- hsa-miR-548bb-3p
- hsa-miR-548d-3p
- hsa-miR-548h-3p
- hsa-miR-548t-3p
- hsa-miR-548v
- hsa-miR-548z
- hsa-miR-5587-5p
- hsa-miR-6507-5p
- hsa-miR-7703
- hsa-miR-92a-3p
- hsa-miR-92b-3p
